regulation of cGMP biosynthetic process (GO:0030826)
Caenorhabditis elegans, WormEnrichr library GO Biological Process GeneRIF Predicted zscore

Set type: genes predicted for the term from their co-expression with genes already linked to it

Genes (200):
aat-5, abts-3, acy-2, aex-3, aexr-3, amt-3, apt-9, arcp-1, atln-2, bug-1, C03H5.6, C26D10.6, C34B4.3, cab-1, cal-4, camt-1, cca-1, cdka-1, ceh-18, cest-19, cha-1, che-12, che-3, che-7, ckr-2,
cla-1, clh-2, clip-1, cpna-5, daf-37, daf-5, daf-7, dgk-1, dgk-3, dgk-5, DH11.5, dkf-2, dmsr-1, dmsr-8, dop-2, dop-5, eat-4, egl-10, egl-19, egl-2, egl-8, exp-2, F10E7.9, F19C6.3, F21D12.3,
F28E10.1, F32B5.7, F54G2.1, F57C7.4, fbxa-24, flp-9, fmil-1, frm-3, frm-8, gar-2, gbb-1, gbb-2, gcy-15, gcy-18, gfrl-1, glb-24, glc-3, glr-1, glr-5, gnrr-4, gpa-7, gpcp-1, gpr-158, grk-2, H10E21.5,
hda-4, hif-1, ida-1, ilcr-1, inx-1, jip-1, jnk-1, jph-1, K02F2.5, K05F1.6, K09E4.4, kcc-2, kcnl-1, kcnl-3, kin-1, kin-29, klp-4, kvs-1, kvs-3, lev-10, lgc-39, lgc-56, lim-9, lin-14, lron-5,
M03C11.1, madd-4, marc-5, mec-1, mec-18, mec-4, mec-9, mfsd-6, mgl-2, mgl-3, mpz-1, nca-2, ncx-4, nep-11, nep-21, nep-26, nhr-1, nhr-88, nlg-1, nlp-14, npr-16, npr-2, npr-28, nrsn-1, nrx-1,
nssp-70, olrn-1, pde-1, pde-3, pde-4, pdfr-1, pef-1, pghm-1, pitp-1, plc-1, pll-1, prhg-1, ptl-1, ptp-3, qui-1, R13H7.2, rbf-1, rga-6, rgs-6, rpy-1, sbt-1, scd-2, seb-3, shk-1, shl-1,
sipa-1, slo-1, slo-2, snt-4, sol-1, srsy-2, syd-1, T12A7.2, T13H5.1, T28D6.5, tag-180, tax-6, tbc-16, tbc-8, tmc-1, tmem-132, tom-1, tpa-1, trk-1, trp-1, trp-2, twk-17, twk-2, twk-43, tyra-3,
unc-1, unc-10, unc-103, unc-104, unc-13, unc-14, unc-16, unc-18, unc-2, unc-25, unc-31, unc-36, unc-41, unc-58, unc-7, unc-73, unc-77, unc-79, unc-80, unc-9, W05F2.7, wdfy-3, xbx-5, Y73F8A.5, ZC581.9
